Organism: Rattus norvegicus
Source: Gene Ontology annotations
Aspect: biological process
Evidence codes: IEA electronic annotation; IEP expression pattern; ISO sequence orthology

Genes annotated directly (4):
- Fbp1 (fructose-bisphosphatase 1): involved in, IEP PMID:9530152
- Pck1 (phosphoenolpyruvate carboxykinase 1): involved in, IEP PMID:9530152
- Slc12a6 (solute carrier family 12, member 6): involved in, IEA; ISO
- Trpv4 (transient receptor potential cation channel, subfamily V, member 4): involved in, IEA; ISO

GO term: cellular hypotonic salinity response
Any process that results in a change in state or activity of a cell (in terms of movement, secretion, enzyme production, gene expression, etc.) as a result of detection of, or exposure to, a decrease in the concentration of salt (particularly but not exclusively sodium and chloride ions) in the environment.
Identifier: GO:0071477
Synonyms: cellular response to hypotonic salt stress
Parent terms: is a hypotonic salinity response; is a cellular response to salt stress; is a cellular hypotonic response
